# regulation of synaptic vesicle exocytosis

Organism: Macaca mulatta
Source: Gene Ontology annotations
Aspect: biological process
Evidence codes: IBA biological aspect of ancestor; IEA electronic annotation

Any process that modulates the frequency, rate or extent of synaptic vesicle exocytosis.

Genes annotated directly (1):
- SV2C (synaptic vesicle glycoprotein 2C): involved in, IBA; IEA

Genes annotated directly: involved in, IEA (16):
CACNB4, CSPG5, DVL1, FBXL20, FBXO45, GPR151, LRRK2, PREPL, PRKCB, PRKCG, SLC4A8, SNAPIN, STXBP5L, SYN1, VPS18, WNT7A

Genes annotated directly: involved in, IBA (10):
SYT13, RIMS3, RIMS1, SYT8, SYT5, SV2B, SYT1, RIMS2, DTNBP1, SYT2

Further genes annotated to more specific terms (4):
NLGN1, RAB3A, RAP1A, RAP1B

Identifier: GO:2000300
Parent terms: is a regulation of neurotransmitter secretion; is a regulation of regulated secretory pathway
Regulates: regulates synaptic vesicle exocytosis
Child terms with annotated genes: regulation of calcium ion-dependent exocytosis of neurotransmitter (2); negative regulation of synaptic vesicle exocytosis (2); positive regulation of synaptic vesicle exocytosis (2)
